Organism: Homo sapiens
Source: Rat Genome Database disease ontology annotations
Evidence codes: IAGP association of genotype and phenotype

Genes annotated directly (2):
- TG (thyroglobulin): IAGP from ClinVar PMID:10403171
- DICER1 (dicer 1, ribonuclease III): IAGP from ClinVar; IAGP from OMIM; IAGP from ClinVar PMID:16199547; 4 more

Disease: Multinodular Goiter 1
Identifier: DOID:9004454
Synonyms: Euthyroid Goiter; Goiter, multinodular 1, with or without Sertoli-Leydig cell tumors; GOITER, NONTOXIC, WITH INTRATHYROIDAL CALCIFICATION; MNG1; MULTINODULAR GOITER, ADOLESCENT; SIMPLE GOITER
Parent terms: is a multinodular goiter
